# Bifid nose

Organism: Homo sapiens
Source: Human Phenotype Ontology gene annotations

Visually assessable vertical indentation, cleft, or depression of the nasal bridge, ridge and tip.

Genes with this phenotype in their diseases (12):
- TFE3 (transcription factor binding to IGHM enhancer 3): intellectual developmental disorder, X-linked, syndromic, with pigmentary mosaicism and coarse facies (OMIM:301066, 1/5)
- NF1 (neurofibromin 1): 17q11.2 microduplication syndrome (ORPHA:139474, occasional)
- FREM1 (FRAS1 related extracellular matrix 1): BNAR syndrome (ORPHA:217266, obligate); BNAR syndrome (OMIM:608980, 11/11)
- ALX3 (ALX homeobox 3): frontorhiny (OMIM:136760)
- TBX4 (T-box transcription factor 4): 17q23.1q23.2 microdeletion syndrome (ORPHA:261279, occasional)
- NUAK2 (NUAK family kinase 2): anencephaly 2 (OMIM:619452, 1/2)
- NSMF (NMDA receptor synaptonuclear signaling and neuronal migration factor): hypogonadotropic hypogonadism 9 with or without anosmia (OMIM:614838, 1/3)
- HYLS1 (HYLS1 centriolar and ciliogenesis associated): hydrolethalus syndrome 1 (OMIM:236680)
- ALX4 (ALX homeobox 4): Frontonasal dysplasia-alopecia-genital anomalies syndrome (ORPHA:228390, very frequent)
- ALX1 (ALX homeobox 1): Frontonasal dysplasia-severe microphthalmia-severe facial clefting syndrome (ORPHA:306542, frequent)
- ZSWIM6 (zinc finger SWIM-type containing 6): Acromelic frontonasal dysplasia (ORPHA:1827, very frequent); acromelic frontonasal dysostosis (OMIM:603671, 8/9)
- PTCH1 (patched 1): holoprosencephaly 7 (OMIM:610828, 1/4)

Genes in whose patients this phenotype was looked for and not seen (1):
- WDR83OS (WD repeat domain 83 opposite strand): neurodevelopmental disorder with variable familial hypercholanemia (OMIM:621016, 0/14)

Identifier: HP:0011803
Synonyms: Bifid nasal bridge; Indentation or clefting of the nose
Parent terms: is a Midline defect of the nose
